positive regulation of mitophagy in response to mitochondrial depolarization (GO:0098779)
Homo sapiens, miEAA, GO Annotations indirect mature

microRNAs (54):
- hsa-let-7a-5p
- hsa-let-7b-5p
- hsa-miR-27a-3p
- hsa-miR-6826-3p
- hsa-miR-29c-3p
- hsa-miR-30c-2-3p
- hsa-miR-484
- hsa-miR-19a-3p
- hsa-miR-1303
- hsa-miR-590-3p
- hsa-miR-93-3p
- hsa-miR-4755-3p
- hsa-miR-181b-5p
- hsa-miR-186-5p
- hsa-miR-190a-3p
- hsa-miR-410-3p
- hsa-miR-34a-5p
- hsa-miR-5011-5p
- hsa-miR-588
- hsa-miR-548s
- hsa-miR-7-1-3p
- hsa-miR-26b-5p
- hsa-miR-27b-3p
- hsa-miR-4446-5p
- hsa-miR-483-5p
- hsa-miR-4775
- hsa-miR-660-5p
- hsa-miR-193b-5p
- hsa-miR-324-3p
- hsa-miR-424-3p
- hsa-miR-1277-5p
- hsa-let-7c-5p
- hsa-miR-3613-3p
- hsa-miR-4701-5p
- hsa-miR-877-5p
- hsa-miR-106b-5p
- hsa-miR-29a-3p
- hsa-miR-93-5p
- hsa-miR-615-3p
- hsa-miR-17-5p
- hsa-miR-335-5p
- hsa-miR-125b-5p
- hsa-miR-19b-3p
- hsa-miR-193b-3p
- hsa-miR-320a-3p
- hsa-miR-3187-3p
- hsa-miR-3679-3p
- hsa-miR-877-3p
- hsa-miR-542-5p
- hsa-miR-4435
- hsa-miR-361-5p
- hsa-miR-196a-5p
- hsa-miR-181a-5p
- hsa-miR-149-5p
